# absent toe

Organism: Homo sapiens
Source: Harmonizome dataset HPO Gene-Disease Associations
Set type: phenotype
Association: gene-phenotype associations by mapping disease genes to disease phenotypes
Measurement: association by data aggregation

Aplasia of a toe. That is, absence of all phalanges of a non-hallux digit of the foot and the associated soft tissues. (Human Phenotype Ontology, HP_0010760)

Genes (34):
BMP2, ACVR1, RBPJ, ABCC9, NOG, GDF5, PORCN, HOXA13, DOLK, EOGT, KCNJ8, ARHGAP31, NOTCH1, FIG4, FLNA, SALL1, SF3B4, SALL4, NOTCH2, WNT7A, RIPK4, GJA1, PIGL, BMPR1B, IHH,
ROR2, SMOC1, WNT10B, TRPV4, FGFR2, DOCK6, MGP, FGFR1, LMBR1

Link: http://compbio.charite.de/hpoweb/showterm?id=HP:0010760
